tamoxifen TTD 00011319
Homo sapiens, Enrichr library DSigDB

Set type: genes related to a drug: targets, kinase assay hits, perturbation signatures and literature links
Resource: http://tanlab.ucdenver.edu/DSigDB/DSigDBv1.0/

Genes (21):
ATXN2, BAZ2B, CBX1, CYP19A1, CYP1A2, CYP2C9, CYP3A4, EHMT2, ESR1, ESR2, GMNN, IDH1, KCNQ1, KDM4A, MLLT3, PLD1, PLD2, PPARD, STK33, TP53, UBE2N
